JUND human tf ARCHS4 coexpression
Homo sapiens, Enrichr library ARCHS4 TFs Coexp

Set type: genes whose expression correlates most with the named gene across public RNA-seq samples
Resource: http://amp.pharm.mssm.edu/archs4

Genes (299):
SF1, PPAN-P2RY11, SCAF1, CFAP410, SYNGAP1, TSC22D3, MIDN, RNF166, ADCY7, KCNAB2, ZFP36, RASAL3, OSBPL5, TUBGCP6, IRS2, AKAP17A, CH507-42P11.8, SSBP4, STAT6, CTD-2207O23.3, MKNK2, CCDC88C, CD6, NLRC5, TLE5,
GRK2, RUNX3, PLK3, DNM2, MAPK8IP3, TRIM8, NPEPL1, KDM6B, NFKBIZ, RBM38, NLRC3, SRRM2, PLCB2, RASSF5, ATG2A, USP36, ENGASE, MLLT6, SBNO2, PPP1R12C, ABHD17A, CARD11, MAFK, PITPNM1, INPP5D,
ZBTB4, ARL8A, CREBBP, PHF12, RGCC, AL034550.1, HDAC10, SLC38A10, REXO1, PBX2, RNPEPL1, PNPLA2, D2HGDH, ARSA, ZAP70, ZNF316, GRK6, PDCD1, PER1, CD5, TBC1D10C, TNRC18, LMF2, MED15, RP11-958N24.1,
KLF4, BCL3, EVL, SRSF5, IQSEC1, ADGRE5, ICOSLG, BTBD2, MAN2C1, TNK2, NR4A2, AKNA, PHF2, TNFAIP3, GMIP, CCDC88B, CIC, CTBP1, SBF1, USF2, MXD4, ZZEF1, DGKQ, SH2B1, SEMA4D,
GAB2, CLCN7, TTC7A, PLEKHM1P1, DENND4B, SAP25, NOP53, TSC22D4, FBRS, RTP5, CXCR4, KLF6, RP11-488L18.4, DENND1C, DCAF15, PRR14, SH3BP2, PGGHG, ATXN2L, CTDSP1, HECA, CARMIL2, FZR1, CEBPD, GIT1,
ZNF865, TECPR1, KDM2A, ARHGAP4, ZFPM1, SUN2, MYO1G, RPL28, LRCH4, TAF1C, KMT2B, PBXIP1, BICRA, PRKD2, SKI, KLF13, JUNB, SH3BP1, NFATC2, ULK1, SIPA1, ANO9, ANKRD13D, ZMIZ2, NFATC1,
TSPOAP1, RAPGEF1, TAMALIN, ABCA7, JAK3, DPP7, CAPN15, SNRNP70, TGFB1, TRAPPC10, CLASRP, FOSL2, STK11, LDB1, SYNE3, WDR81, WDTC1, TMC6, CUL9, SEPTIN9, CORO7, NCOR2, TRABD, PKN1, PSD4,
ARHGDIA, ITGAL, XAB2, AHSA2P, VPS51, ARHGEF18, MAP3K11, EEIG1, ZSWIM8, MEF2D, RASGRP2, CDKN1B, FAM193B, TEPSIN, H1-10, TCF7, TMC8, PSTPIP1, SETD1B, RHOB, MBD6, GIGYF1, PPP1R9B, HDAC7, PIM3,
GAK, CHD3, ATXN7L3, KLF16, ZNF276, SIK3, LENG8, MYADM, KDM4B, PPP1R16B, MAN2A2, PHF1, RARA, CBX4, TNFRSF14, CSK, DUSP8, BTG2, ATP2A3, EHBP1L1, TPT1, FOS, KMT2D, PNRC1, ZDHHC8,
FBRSL1, SGSM2, PPP6R1, IQCN, WIPF1, GRAMD4, CYTH1, PIK3CD, RNF44, JOSD1, RALGDS, MYO9B, ARHGAP45, FAM53B, SYTL1, NR4A1, AXIN1, BRD1, CRTC2, MAPKAPK2, FHIP2B, JADE2, DNAH1, TYK2, MICAL1,
PLEKHM2, MYO18A, ACAP1, ZC3H12A, MAN2B2, NLRP1, BCL9L, ARHGEF1, PKD1P5, IDUA, KLF2, OGFR, EML3, ARRDC2, ARID5A, ERF, PARVG, JUN, DGKZ, DEF6, UBALD2, ITPKB, MINK1, CD37, MNT,
MCL1, IRF2BP2, CSNK1G2, SPOCK2, PKD1P1, CIRBP, PTK2B, BTG1, TMEM259, MYO15B, NBEAL2, ANAPC2, PACS1, ZNF335, UBA7, CXCR5, AC093162.5, RELT, FLYWCH1, FMNL1, PRR12, GTPBP1, RP11-1212A22.1, CSRNP1
